GO term: cleavage in ITS2 between 5.8S rRNA and LSU-rRNA of tricistronic rRNA transcript (SSU-rRNA, 5.8S rRNA, LSU-rRNA)
Species: Aspergillus nidulans FGSC A4
Database: Gene Ontology annotations
Description: Endonucleolytic cleavage within ITS2 between the 5.8S rRNA and the LSU-rRNA of an rRNA molecule originally produced as a tricistronic rRNA transcript that contained the Small SubUnit (SSU) rRNA, the 5.8S rRNA, and the Large SubUnit (LSU) rRNA, in that order, from 5' to 3' along the primary transcript.
Identifier: GO:0000448
Synonyms: cleavage in ITS2 of tricistronic rRNA transcript to separate 5.8S and LSU rRNAs (SSU-rRNA, 5.8S rRNA, LSU-rRNA)
Parent terms: is a endonucleolytic cleavage of tricistronic rRNA transcript (SSU-rRNA, 5.8S rRNA, LSU-rRNA); part of maturation of LSU-rRNA from tricistronic rRNA transcript (SSU-rRNA, 5.8S rRNA, LSU-rRNA); part of maturation of 5.8S rRNA from tricistronic rRNA transcript (SSU-rRNA, 5.8S rRNA, LSU-rRNA)
Aspect: biological process
Evidence codes: IBA biological aspect of ancestor; IEA electronic annotation

Genes annotated directly (3):
- grc3 (polynucleotide 5'-hydroxyl-kinase): involved in, IBA
- rai1: involved in, IEA
- rpl37: involved in, IBA
